# LINC00378

Organism: Homo sapiens
Source: Enrichr library lncHUB lncRNA Co-Expression
Set type: genes whose expression correlates most with the named gene across public RNA-seq samples
Resource: https://amp.pharm.mssm.edu/lnchub/

Genes (100):
UBAP2, ERCC6L, TET1, TBPL2, SLC66A3, GABRA3, IL12B, SLC2A14, MAGEB1, VRTN, ERVW-1, ZNF705B, RAD51, TCL1A, OR7E24, DCAF4L1, ZNF490, REDIC1, HIC2, ZNF534, DND1, ZNF578, RAB15, ZNF716, TUBB8B,
PTPN12, RBMXL2, HELLS, ZNF492, NANOG, BEND3, KLRG2, C19orf85, HYAL4, MKRN1, USP6, SPATA22, MSH2, NSMAF, ZNF99, ZNF729, IQCF1, WNT8A, AEN, DDX43, ZNF705D, CPEB1, SALL4, GIP, ANHX,
ZNF676, DMRT1, ZAN, POU5F1, TSPYL6, ZFP42, POU5F1B, PRR23A, LUZP4, NANOGP8, HDGFL1, PHTF2, SPMIP9, PHC1, MYBL2, DCAF4L2, KHDC3L, TUBB8, ZNF705EP, DAZL, DDX4, RPL10L, PIM2, NLRP9, VENTX,
FAM222B, PIWIL2, TCL1B, ZNF98, NR6A1, SOWAHD, WDR62, NANOS3, SOCS4, WDR55, ZNF728, OOEP, ZBTB39, HERC5, TENT5B, RBMXL3, CLEC4D, L1TD1, DPPA5, WDHD1, FAM124B, KLHL18, RNF17, ZNF723, FGD1
